Stillbirth
Homo sapiens, Harmonizome dataset DisGeNET Gene-Phenotype Associations

Death of the fetus in utero after at least 20 weeks of gestation. (Human Phenotype Ontology, HP_0003826)

Link: https://www.disgenet.org/browser/0/1/0/C0595939
Set type: phenotype
Association: gene-phenotype associations curated from genetic association studies
Measurement: genetic association by data aggregation from genome-wide association and other genetic association studies

Genes (22):
- ALPL (alkaline phosphatase, biomineralization associated)
- CDK8 (cyclin dependent kinase 8)
- CENPF (centromere protein F)
- COL11A1 (collagen type XI alpha 1 chain)
- COL2A1 (collagen type II alpha 1 chain)
- FLNA (filamin A)
- FLNB (filamin B)
- GBA1 (glucosylceramidase beta 1)
- GDF5 (growth differentiation factor 5)
- HYLS1 (HYLS1 centriolar and ciliogenesis associated)
- IL2RB (interleukin 2 receptor subunit beta)
- LBR (lamin B receptor)
- LMNA (lamin A/C)
- NEK8 (NIMA related kinase 8)
- NSDHL (NAD(P) dependent 3-beta-hydroxysteroid dehydrogenase NSDHL)
- OSTM1 (osteoclastogenesis associated transmembrane protein 1)
- PHGDH (phosphoglycerate dehydrogenase)
- PTH1R (parathyroid hormone 1 receptor)
- SLC26A2 (solute carrier family 26 member 2)
- SLC35D1 (solute carrier family 35 member D1)
- TRIP11 (thyroid hormone receptor interactor 11)
- ZMPSTE24 (zinc metallopeptidase STE24)
